Disease: interstitial cystitis
Species: Caenorhabditis elegans
Database: Alliance of Genome Resources disease annotations
Description: A condition with recurring discomfort or pain in the URINARY BLADDER and the surrounding pelvic region without an identifiable disease. Severity of pain in interstitial cystitis varies greatly and often is accompanied by increased urination frequency and urgency.
Identifier: DOID:13949
Synonyms: interstitial cystitides; painful bladder syndrome; ulcerative cystitis
Parent terms: is a cystitis
Evidence codes: IEA electronic annotation

Associated genes (8):
- C36B7.2 (Protein kinase domain-containing protein): marker via orthology, IEA based on Cdk2 (Rno)
- cdk-4 (Cyclin-dependent kinase 4 homolog): marker via orthology, IEA based on Cdk6 (Rno)
- cyd-1 (G1/S-specific cyclin-D): marker via orthology, IEA based on Ccnd1 (Rno)
- hif-1 (Hypoxia-inducible factor 1;PAS domain-containing protein): marker via orthology, IEA based on Hif1a (Rno)
- let-23 (Receptor tyrosine-protein kinase let-23;receptor protein-tyrosine kinase): marker via orthology, IEA based on Erbb2 (Rno), Erbb4 (Rno)
- let-363 (Target of rapamycin homolog): marker via orthology, IEA based on MTOR (Hsa)
- pmk-1 (Mitogen-activated protein kinase pmk-1): marker via orthology, IEA based on Mapk14 (Rno)
- pmk-2 (Mitogen-activated protein kinase pmk-2;mitogen-activated protein kinase): marker via orthology, IEA based on Mapk14 (Rno)
